KLF1 20508144 CHIPSEQ FETALLIVERERYTHROID MOUSE
Mus musculus (genes given as human orthologs), ChEA3, literature ChIP-seq library

Content: genes bound by the factor in one published ChIP-seq study

Putative targets (947):
KALRN, SHISA9, COMMD7, PSME3, MED23, LGALS3, HSP90AB1, PPP1R12A, MGAT4B, MGST3, APOC2, FXN, BMP2K, GRSF1, VCPIP1, XPR1, CD24, ATP8A1, AKIRIN2, ALDH3B2, NRXN1, TM4SF1, ZFHX4, MAPRE2, HS6ST1,
MAPK8IP3, ITGB1, FUBP1, ACTB, RAPGEF6, PHF12, FGF3, ATP1A1, B4GALT5, HINT1, ANO6, EMP1, HECTD3, GCGR, HEBP1, NCAM2, HSBP1L1, TRAK1, GEMIN8, P2RY1, PNPLA6, TOM1L1, CD47, MIR144, LIPG,
TRIM23, IGSF9B, ABCG2, OGDH, SH3BP5L, ITLN1, DEDD2, SUGT1, ATP23, WIPI1, PAXIP1, NEIL2, KLF1, ACKR3, FLT1, ALLC, YTHDC1, IRF9, ARL15, ADD1, HNRNPF, APOL6, E2F2, EIF2AK1, CRYZ,
BCAM, CTDNEP1, MAP3K1, NEDD4L, CCL22, UGCG, PYM1, MGMT, PTGER4, NOB1, DNAJB12, FAM124B, PPID, CTSS, BCAT1, EEF1AKMT2, MIR582, MNT, GNA14, CASP7, LIPC, ST3GAL1, VILL, ARL1, SPATA21,
BANF1, SEPSECS, PEDS1, PPFIA1, PLXDC2, ACVR2A, NRAS, CCN1, COL4A6, KLHL25, LHX2, FAM181B, SAP30L, B3GALT5, CDH12, GALNT7, CYP2E1, TACR2, SLC35B3, SLC9A8, CENPM, DNMT3A, PKP1, P2RX3, COX8C,
PCYT1A, STK3, HTR4, CASTOR1, ACACB, CEP76, KHDRBS3, ATP11B, OXR1, STN1, PHETA2, ARID2, CHD7, PHKB, PHKG2, ATP2B4, NT5C3A, IKZF4, NEURL4, TMEM200A, NRSN1, CAST, MYH7B, SUPT4H1, MAPK4,
FIG4, CYP20A1, FBXL22, NAA25, RNASEL, AGMAT, CDH4, CMC1, TSPAN5, PMS2, RHOD, KCNH7, DOK1, CABP2, HAS2, MSS51, IER5, ZDHHC14, VOPP1, PXT1, SHE, COQ10B, SARNP, MARK3, RUNX1,
AKAP10, PEX11A, HIVEP3, SELENOK, KMT2E, RSAD2, RNF19A, SLC26A1, USP24, RIMS1, SVBP, ADGRF1, ADGRD1, SPOCK1, HIVEP1, GNAT2, HDAC11, ASCC1, KLHDC2, UBA3, OSBPL8, TRIM36, MIR326, STRA8, ADD3,
INSYN2A, PACC1, LRPAP1, SMURF2, NTN3, CALM2, PLXNA2, DAPK2, LIN52, WT1, BSN, GNB1, TMOD2, NUDT16, IMMP2L, ARHGAP23, PTRH1, PLXDC1, MALT1, RAN, ATP5PO, SNX22, SYT6, PTGES, TBC1D1,
CDC42EP2, PFN2, RUMY1, CACNB4, TNRC6B, RNF144B, PPP1R12B, CALB1, ITPR2, CDC42BPG, CYB5A, ALDH1L1, B2M, TBXAS1, TUT7, WBP2, TRPM8, PABPC4, GRIN1, SUMO2, ZIC3, GLTP, RBP2, GUCY2GP, FHL2,
PIK3CG, ZDHHC6, IQGAP1, SP2, TRPM6, PIP5K1B, SLC2A4, AMN, CD36, CDYL, CLTA, ADAM10, CARM1, MED20, CEP97, ACSL6, DCK, NRXN3, VRK1, RSBN1, RNH1, GPR146, TLR4, IFI35, MFAP3,
PGK2, PTCH1, TMEM98, SERTAD1, ITGA11, PACSIN2, EEF2K, PIM1, CRIP1, ADRB2, KLF3, DNAJC11, MIR9-2, SMC2, RBFOX1, KCNE4, RCAN3, ABHD5, ARID3B, LRP1B, SLC2A13, MYO9A, SFXN3, FEZ2, CTBP1,
CBX7, CNTN5, SFPQ, NMBR, GAB2, TGM2, ZNHIT6, TRIM10, SLC22A20P, USP25, FAM78A, GALNT13, COL4A3, LSM4, NCKIPSD, NLN, LPCAT1, EP300, CCR4, ERGIC1, CACNA1D, GSE1, POPDC2, AK2, PITPNC1,
STEAP3, PAQR6, NOG, NPFFR1, RUNDC3A, USP7, LRRN3, RHPN2, MTMR6, FABP3, PTK2, BIN3, INTS10, CCL17, MAP4K5, PDLIM4, JMY, TNFRSF14, SLC25A38, CENPC, SMOX, TGM5, ACER3, KRR1, PBX3,
NSMAF, EIF4H, ACP5, ZFAND6, MAML3, PABPC5, YY1, TTF1, UBE2E3, ABLIM2, PRKAB2, SH3YL1, RBM25, DCTN4, NAP1L3, SPPL3, MRPL19, NARS2, PARP16, ST8SIA1, NOCT, B3GNT7, TBX18, CADPS, BPGM,
ALAS2, TMEM131, IFT57, FBXL17, COX15, CDH19, USP22, ATG4D, DERL1, SP3, MIR486-1, SREK1, IKZF1, CHRAC1, MIR23B, NEU3, CISH, TAF5L, LANCL2, KIF13B, COL5A3, MUC5AC, SCNN1G, DMRTA2, APOB,
SNHG14, ACOT7, UFM1, CAT, INPP5F, UBAC1, MSI1, THSD7A, JPH1, ACTL7B, IRF2, PNPLA7, PGA5, PIP4P1, GLS2, FAR1, FHDC1, ELMO1, POU2F3, NDN, DPF2, CD82, H4C6, RABEPK, GCNT1,
RNF216, ARTN, PDHA2, POU4F1, BPIFB3, NSD3, NRIP3, ASPH, MS4A3, STIM2, SELENOW, PLD3, PDE1C, CDR2, XIAP, RRP15, HDGF, KPNA4, ANK1, GYPC, MRPL52, ANO2, WDTC1, HEY2, IZUMO1,
ATG2A, EMILIN2, RGS14, GRAP, CELF4, FGF17, RP1, NDE1, SPDL1, PIP4K2C, HBS1L, TEKT5, MAD1L1, GNPNAT1, ADD2, LRRC4, GGPS1, TBATA, KCTD16, INTU, CSNK2A2, ARMC2, VDAC1, ADCY7, ODAD1,
SETMAR, KEL, CARTPT, NHLRC4, ARID1B, LRRC8C, MCL1, STRBP, EOMES, TRDN, B4GALNT3, FADS6, GRINA, MEIS3, TBX20, DEPDC1B, TATDN2, PIK3C2B, AVEN, VASP, ROPN1, FN3K, LITAF, BSDC1, ACADSB,
SLC43A1, PTDSS2, EBNA1BP2, SLC4A1, WNT7B, RNF145, CYTH3, ATF7IP, RMDN3, TMC8, NTRK2, SRXN1, SPATA13, TUBA1C, CCDC88C, HEMGN, METTL2A, POU3F1, STRADB, SALL3, MED13L, AQP3, BOD1, PRKAB1, NLGN1,
AMN1, GPR149, PPIA, SLC16A1, SYT1, ARHGEF28, TET3, GUSB, LARP1, CCNG1, MIR142, KLHL33, FA2H, SLC1A4, JUND, KBTBD12, OSTC, NCOA4, ST3GAL4, ASB17, ABHD2, UQCR10, ASCC3, PCDHA1, RASSF8,
KLF13, WWP2, ATG9A, MST1, TAF8, E2F6, CADM3, FSTL4, MOK, MYLIP, ZDHHC19, IPCEF1, ABHD8, NEAT1, TNNC2, MAN1A2, SGPL1, VSX1, BEND5, ACO2, METTL15, NPRL3, USP18, FRMD6, HJURP,
SIDT1, NRIP1, MTSS1, SLITRK5, SMPDL3A, VAC14, SCOC, GRB10, TMCC2, ZBTB16, PEX5L, CHAC2, ACHE, MEX3C, TREML2, FBXO33, ABCA3, ARMC9, RNF11, FAM180A, AQP4, BARD1, MIER3, PTRH2, HRH2,
MIR138-1, GTF2E1, PRPS1L1, DNAJB8, EPN1, TPO, ZCCHC7, TMEM184A, BLOC1S4, SNHG1, SRSF10, GPIHBP1, DNAJB1, AMDHD2, PRDX2, E2F4, TDRD3, SYNPO2L, SIX1, TMEM154, USP21, IGFALS, NR2F2, BYSL, TUBB2A,
TAOK3, PPP1R9B, CACNA2D2, CPEB4, ISOC1, MIR592, TOGARAM1, CCNG2, TERC, CSNK1G3, VIPR2, PTX3, MAP3K4, KLHL4, CITED2, ATRNL1, ACSF3, CSRNP3, SH3GLB1, MXI1, MXD1, SLC45A1, LMO2, GALNT5, TENM1,
MRPL37, SFTPB, DDR1, ATXN7L1, PLAAT3, DUOX2, MTFR1, BLVRB, FRRS1, UBASH3B, RHBDF2, SHISA2, EFNA5, SMYD3, HAPLN1, DNAJB4, HDHD5, ZC3H4, LPIN1, ERAL1, POLR3K, VAMP5, DOHH, SAR1B, GPX1,
F3, CFAP57, SERINC1, SEMA6D, C1QTNF12, WDR26, PRICKLE1, GYPA, MRPL14, GMPR, FAM117A, APOLD1, EPHA4, ANKRD54, TRIM62, SYF2, VPS13D, SLC6A9, JPT1, WASF3, ADAMTS5, ENTPD4, SLC16A9, TLR1, PDE6A,
PLPP7, SEC61G, RGL1, EZR, COL23A1, ECH1, NDRG4, STRAP, CNTNAP2, ARRB1, NDRG1, ACBD6, RNF19B, PRAMEF8, TCF7L2, RAB30, PPP1R3C, KCNT1, MIF, PRDM1, GNE, CORIN, GLIPR2, ANKRD40, KIF24,
TMEM114, BACH1, YWHAH, ECHDC3, ANKRD16, C1QL2, VPS11, TTLL10, CHURC1, MPST, SAPCD1, FAM184B, PSAP, PCK2, CAMK1D, NFE2, CECR2, FANCC, SV2C, PLK2, RNF17, MOAP1, PHOX2A, NCK2, ADCYAP1,
SCAF4, ASAP3, PROS1, TSNAXIP1, SESTD1, STOM, TLE4, SAMD9L, EFCAB3, CYYR1, PDIA6, RHOBTB3, GIPC2, ATP6V0A1, TNFRSF21, PRPH, RNF139, NUDT9, HSPA12B, LMNA, FRAS1, HPD, THAP12, MYO1C, PEPD,
CNIH4, DTWD1, TENM2, CLK3, EXT1, GPR6, ABT1, ANKRD55, HORMAD2, CCNA2, ASIC4, PLEK2, PDE10A, CD3G, KCNN1, GFI1B, RPIA, WDR1, RPS27L, TBC1D2B, FAM156A, INSIG1, ACOT11, NKX2-6, CD99L2,
SAMD14, SNX3, OCIAD2, CEP135, BRPF3, RASA1, AFF1, RIMS2, TMEM123, JARID2, CNKSR3, PHOSPHO1, NTRK3, DHRS11, BTRC, KRT222, RNF31, RAB3B, HERC1, CALR, HS3ST3B1, SYTL1, COL5A2, PBX1, CD244,
SULF1, TSPAN14, MELK, CXCL14, LPCAT3, YBX3, FGD5, VRK2, PTP4A3, AGFG2, PAK6, SLC35B4, NR2C1, TBC1D2, REG3G, ZC3H7B, LMLN, CTSD, SLC27A3, ITSN1, PCDH17, STEAP1, CD164L2, NAV2, TOX3,
MIR21, MTA3, FAM53B, LSG1, CDH5, DENND2C, B3GAT3, CDH20, CCDC27, CTTNBP2NL, ABCC4, PDCD6IP, SH3TC2, EDN1, B4GALNT4, TMX1, HACE1, THAP3, LMF1, PLCXD2, HLX, SLA2, HMGB1, NAV3, CHSY1,
KCNIP2, MAP3K7, PTPRD, POLE3, MAX, HINFP, ARF6, TSKU, PI15, TLCD5, AGPAT4, UCP2, MTREX, RPL26, RNF185, RIC8B, SIVA1, TMEFF2, GABARAPL2, UBB, TRPM1, PSMD12, UVRAG, YWHAB, IL6,
DENND10, GAN, HAAO, OPRD1, CALR3, WIPF1, GOLGA7B, BAD, ARFGAP3, AZIN1, SRSF5, NAPA, MC3R, PDGFRA, SLC2A1, CPLX1, PLPP1, IFNAR2, PRELP, SORCS1, SLC14A2, EPB41L4A, UBP1, TRIM55, MTHFD1L,
STK11, SMTNL1, ANKRD6, CYB5D1, SUN1, AUTS2, PABIR1, TLNRD1, CERCAM, CTSB, ARF5, LYPD4, RRAGD, DENND4A, MT4, TTC21B, HNF4G, PHC3, TPX2, EPB41L2, AHRR, IMPACT
